# GOBP_LIPID_LOCALIZATION

Organism: Homo sapiens
Source: MSigDB 2026.2.Hs, GO biological process

lipid localization

Members (462):
CAV1, SCARB1, SLC51A, ATP8B4, DBI, SLCO3A1, CERT1, ITGB3, LIPC, STARD5, APOB, PLA2G4A, ANO6, LPCAT3, SLC10A3, ABCA6, CDC50A, PIP4K2A, PSAP, IKBKE, SLCO1B1, INHBA, PLSCR2, SLC27A5, MFSD2B,
PHETA1, OSBPL2, LBP, SPX, ABCG1, CRABP1, PLIN2, SLC22A7, CYP4A11, MIR130B, EHD1, GSK3B, AKR1C4, ATP11B, TREM2, VMP1, STARD7, GPIHBP1, SLC10A2, ACSL4, PCTP, KCNQ1, APOC1, TAC1, PHETA2,
GDF9, SLCO2A1, RBP1, ACSL1, SPP1, SOAT1, SYT7, STOML2, PLA2G2F, MIP, P2RX7, GHRL, OSBPL1A, CD36, ABCA13, TTC39B, CPT1A, MIR30C1, CLU, CRABP2, XKR7, SLC27A1, VPS4A, ABCC2, AKR1C1,
PTCH2, ABCA2, FABP6, OSBPL11, VAT1, SLC51B, P2RX4, SLC44A5, DRD3, NCOA2, CPT1B, SLC25A17, ABCA7, ANO9, PLTP, IL1B, XKR4, ACSL3, SLC10A4, NOS2, DISP3, PLA2G2A, MIR613, GALR1, OSBPL3,
STRA6, PITPNM3, MIR146A, PLIN5, ARF1, ARL8B, ANO4, LYPLA1, RBP7, AKT2, MTTP, APOA4, NPC1L1, PPARA, ESYT3, OSBPL7, CLPTM1L, ABCC3, LIPG, PCSK9, CRHR1, EGF, NUS1, RBP4, PRELID2,
SREBF2, PLA2G2D, PITPNB, SLC22A8, SPNS2, MIR302A, CYP4F2, EEPD1, ESYT1, STAR, SYT1, ABCG5, MIR206, SLCO1C1, AGTR1, SLC10A1, EPRS1, TSKU, SLC44A3, PLA2G1B, KCNK9, ATP10D, XRCC4, GLTP, MAPK3,
PTCH1, DRD4, APOA2, PLA2R1, VDAC2, SLC22A11, MIR10B, SURF4, CEACAM1, MIR9-1, ACSL5, MIR128-1, MSR1, NTSR1, SLC27A3, SLC44A2, PRELID1, RFT1, SLC27A6, RPS6KB1, SAR1B, ABCA1, VPS13C, APOL5, VPS52,
MIR185, APOA5, CIDEC, ATP10B, VAPA, SLC10A6, STXBP1, ABCG8, NR1H4, PLA2G5, SLCO1B3-SLCO1B7, PITPNM2, ATP8B2, BMP6, MIF, APOE, OXT, PLEKHJ1, PRKN, ECRG4, PROCA1, C3, MIR758, MIR148A, LYN,
FABP3, SLC22A2, ACACB, SLCO1B7, FABP5, ATP8B3, ABCC1, APOBR, SLC5A7, LEP, SLC44A4, SIRT1, PLEKHA8, TMEM63B, APOLTP, APOA1, AGT, APOLD1, SLCO4A1, ABCC4, NR1H3, PTPN2, APOD, PLA2G2C, OC90,
PLA2G12B, MIR17, SYK, DAB2, APOL4, SLCO1A2, CRY2, ABCA4, ATP10A, FIS1, LPL, RBP5, RPL36, LAMTOR1, ANGPTL4, TNFRSF11A, VPS54, APOM, LDLR, RILP, FABP2, APOL6, MPO, PLSCR5, PLEKHA8P1,
IRS2, ATP8A2, TMEM97, APOC2, UCP3, PLSCR1, ABCA8, BDKRB2, NME4, PLIN3, OSBPL10, MIR145, SLC22A24, WNK4, PRELID3A, CRY1, OSBPL5, ATG9B, GRAMD1A, CLN3, SLC27A2, CLN8, PLA2G12A, SERINC3, TMEM41B,
C2CD2L, OSBPL6, VPS13D, PRELID3B, ATP11C, GLTPD2, PLSCR3, ADIPOQ, MIR27B, TRPC5, STX12, MIR27A, MIR138-1, CPT2, MIR33B, PLA2G3, TIPE3, NMB, HILPDA, SLC22A6, ABCD4, APOH, VAPB, CIDEB, ANXA2,
PITPNA, SLC22A1, BLTP1, PLA2G7, LDLRAP1, APOL2, APOL3, ANGPTL3, YJEFN3, NR1H2, DENND5B, PLA2G10, OSBPL8, CDC50B, SLC43A3, SLC66A2, SCARB2, CRP, SLC22A9, NCOA1, ATG2B, AKT1, XKR9, MIR301B, ATP8A1,
ZC3H12A, RELCH, ABCA12, NPC2, STARD4, PITPNM1, PDZD8, PLEKHA3, PPARG, SERAC1, CIDEA, SPNS1, ATG9A, SERINC2, FABP9, STARD3NL, GRAMD1C, CYP19A1, TNF, XKR6, STARD3, MIR19B1, PLPPR4, VSTM2A, CES1,
REPIN1, NMUR2, RBP2, BLTP3B, NFKB1, MIR93, SLC5A8, ITGAV, TRIAP1, ABCA10, SOAT2, NAXE, ABCA3, APOF, VPS13A, SERINC5, CHKA, HSD17B13, VPS53, GPS2, TAOK3, APOC3, PLSCR4, PPARD, DCTN1,
MIR34A, LCAT, SLC10A5, PMP2, TPCN2, PON1, ABCD1, EDN1, CETP, ABCB1, UCP2, TTPA, GOT2, AVPR1B, SHH, OSBP, ABCC11, MIR26A1, FABP4, TSPO2, FABP12, TSPO, FABP5P3, SPART, NKX3-1,
CLSTN3, XKR8, ATP9B, FABP1, ANO3, PRAP1, MIR144, MIR33A, OSBPL9, THRSP, SLC2A1, DGAT1, ANO7, CPTP, LRP1, NFKBIA, MYB, RAB7A, ANO5, PNPLA8, SLC25A20, C1QTNF1, ABCB11, GM2A, GSK3A,
ACE, SLC44A1, ATP9A, ABCB4, ESYT2, ABCD3, APOL1, ABCA5, MFSD2A, SLCO1B3, ATG2A, ARV1, PLA2G2E, GRAMD1B, PITPNC1, SCP2, CRH, NPC1, THBS1, SLC27A4, TNFSF11, GAL, ATP11A, VPS51, ZDHHC8,
FABP7, ABCD2, ABCG4, RXRA, ABCA9, ATP8B1, DRD2, RETN, FASLG, IL6, SGPP1, SLCO2B1

Exact source: GO:0010876
